Gene set: NR2F2 (part 4 of 4)
Species: Homo sapiens
Database: Harmonizome dataset ENCODE Transcription Factor Targets
Description: nuclear receptor subfamily 2, group F, member 2. This gene encodes a member of the steroid thyroid hormone superfamily of nuclear receptors. The encoded protein is a ligand inducible transcription factor that is involved in the regulation of many different genes. Alternate splicing results in multiple transcript variants. [provided by RefSeq, Mar 2010] (NCBI Entrez Gene Database, 7026)
Link: http://www.ncbi.nlm.nih.gov/gene/7026
Set type: transcription factor
Association: target gene-transcription factor associations by binding of transcription factor near transcription start site of gene
Measurement: transcription factor DNA-binding by ChIP-seq

Genes, continued:
LTA4H, MIR4648, SSNA1, MID1IP1, WBP4, GMFB, MIA3, GART, GIT2, CFAP61, MPHOSPH10, MTRR, KRABD4, LINC00092, AFG1L, TMEM183A, CLCN3, CANX, RESF1, SLC9A3-OT1, STT3B, IFT56, ALG11, BPGM, MIR3651,
NBPF15, NAV1, URB2, CMKLR1, HADH, MAPKAPK5, PYCR2, SLC22A23, PCYT1B, SEPTIN7, ANKRD40, RABGAP1L, RFESD, TDP2, STXBP6, ENTPD8, KIF2C, PRDM10, ABHD17C, KYAT1, ZSCAN31, ZRANB3, MON1B, ARMC10, ATP5MK,
SH3RF2, RAB11FIP2, LINC00115, SPTAN1, MED9, EPB41L4B, USP38, SPMIP6, IMMT, FDX2, KNG1, ORAI2, SNAPC5, YEATS4, TLK2, SNAR-C4, TRMT11, TMEM63B, TUBB1, THAP3, TIMM23, PEX12, ERCC3, BMF, MIR3180-2,
FBXO24, TRERF1, SPACA6, DNAAF19, CMC2, ZNF318, RGS9, ZNF518B, LIN7C, TRIT1, GFM2, S100A14, CTSB, SLCO3A1, SIRT5, F2RL3, NDC1, TMEM101, HRAS, PSENEN, ZNF721, PPP1CA, SECISBP2L, KRTCAP2, ZNF446,
PSMC3, H2BC7, WDPCP, BCL7B, LOC257396, GPHRB, ARIH2, KLLN, RTCB, OXLD1, ERCC6L2, CACNA1H, MITD1, ZNF611, CTSC, ANXA5, CDCA5, LATS2, MOB1A, USP9X, CTHRC1, KLHDC2, FNDC5, LOC728739, CENPL,
AKTIP, ZNF428, LATS1, POLR3C, DYNC2I2, EML6, LINC00482, A1BG, MIR24-2, POLR1G, HCFC2, PRR34, PSMC5, MIR4727, U2SURP, RIMOC1, FZD9, PTTG1IP, MCL1, MIR4751, MNT, SERTAD4, FKBP14, RASIP1, SENP1,
ERV3-1, FAM133B, CXorf58, RFX1, SNORD55, CNNM3, LOC100129917, TFAP2C, CORO1B, AP3M1, NAGK, COQ10B, CD302, ZSWIM1, JPX, ZNFX1, PMPCB, RXYLT1, S100A13, GLB1, ICAM1, TP53TG3C, THAP5, TAF3, C1GALT1C1,
PPCDC, CCDC142, QSOX2, RANBP2, SMU1, POLE3, MRPS24, LCOR, MOCS3, MUTYH, KNL1, VTRNA1-1, HNRNPA3, OPN1SW, ROR1, CNPY4, ACTR1A, MRPL23, PTCH2, NAPSA, RSRP1, ZNF252P, ASGR1, TAF1B, THRSP,
PXN, FASTKD4, LMBRD2, LOC100288846, LINC03033, TBR1, NACA, DUS3L, CCNG2, DAD1, TPM3, PPIP5K1, LOC644936, UBAC1, FBXO38, MIR4453, BLVRB, NUP35, LARP1, RPL27, OLR1, MIR3202-2, DCUN1D2, NSUN5P1, PCMTD2,
ASAP2, MTFR1, TOGARAM1, UGT2B15, NDFIP1, MCEE, PTK6, SEMA3B, PFKFB4, SPAG5-AS1, GPR137, NGRN, KIF27, MIR194-1, UNC45A, RAB5C, PARL, ZNF511, RPS27L, DHFR, LOC81691, ZBTB43, CTDNEP1, CENPU, CEP83,
WASHC3, THAP8, MIR3610, TSPAN13, SEC61G, EXOC3-AS1, MTHFD2L, NT5C, WBP1L, TICAM1, FECH, RRP9, DHX36, DRC7, YBEY, DOCK8-AS1, SOCS4, ME3, PHKB, PHPT1, GPS2, VASN, RER1, ANXA4, HEY1,
MIR3913-2, KRT8, MRPS15, SLC2A8, VTRNA1-2, LRRC61, RBMXL1, UBR4, DNPH1, INTS5, H2AC25, NUCKS1, LAMP1, KIF5B, CDIPT, MAN1A1, ACTB, WDR12, COQ8B, TEAD2, SNORD105, SFXN4, TBX18, P2RX7, ATG14,
SMCHD1, CYP4F11, HCN3, GUSBP2, OGG1, MIR223, MDC1, CT62, PPM1N, DPH3, CCDC180, KANSL3, RBSN, TSACC, SON, MAGI1, MAGEA6, UBE2D1, MON1A, CEP19, CDK7, RSBN1, COTL1, SEC62, ZNF574,
FLJ25758, SNORA21, LOC154449, PCDH1, FHIP1B, C11orf86, QARS, DDX18, MIIP, PARP2, EPCIP-AS1, MRPL38, HINT1, STEAP3, PWP2, PRAM1, SPMAP1, EIF2B3, APOC4-APOC2, ARHGAP9, LRTOMT, ELOVL7, PHLDB1, PIK3C2G, OTUD5,
IST1, ORMDL1, PRDX3, EXOC3L1, TRNT1, SPACA9, DPP3, PPIL2, MED30, MIR636, ZNF551, SAFB, ATG5, MYO5B, EGR2, PDE4A, RCSD1, PDCD11, METTL25, HSF2BP, SNPH, ARL8A, MRPL11, CDIN1, SARAF,
KBTBD6, OTUD7B, NDUFB7, MMP19, MIR611, CASP6, SOCS5, RAB42, TACO1, TMEM72-AS1, GAL3ST4, TNRC6A, CYP4F12, MIR638, ANAPC5, ARRDC2, SFT2D3, ATF4, TSPAN7, C5orf24, ADGRA2, DNAJB3P, SETDB1, MIR143, MCF2L2,
CFLAR, EP400P1, RPL13, MIR10A, ZNF280C, LRWD1, WFDC3, OPLAH, LRRC37A5P, SRRT, SLC39A13, FKBP8, LOC642236, RAB30, SNCG, CROCC, EXOC3L4, FHOD1, TYW3, RBBP4, MIR4638, KRT77, SRP54, LCLAT1, APOE,
KMT5C, MAPT, PHAF1, MIR199B, SDAD1, DNAJA1, H2AZ1, OTX1, PTP4A2, EIF3B, RTN2, INO80C, AACS, PGM2, CRELD2, SRBD1, FAM20B, MARCHF7, CCDC121, BBLN, SHMT2, NRGN, THRAP3, CCND2, CAMTA1,
SLC66A3, GRHPR, RNASEH1, APBA3, ADGRG3, ZFAND3, AGA, PTRHD1, MESP1, PLBD1, SLC49A4, MCRS1, KIAA0586, TLR1, TATDN2, SKI, GYPC, RHOB, LINC00200, EFHC1, ATP8B3, APEX1, ZFAND4, H2AC11, EPB42,
HMGN1, ZGRF1, DCUN1D3, PEAK1, SACK1D, RDH10, OTUB2, SLC37A4, OPA3, MSANTD4, TRIM56, VMAC, HINFP, RTF2, ZNF77, TMEM64, LBX2, ALOXE3, LRPPRC, BCAT1, TBC1D9, PPM1H, CLCN2, NUDCD2, SPATA2L,
MLX, AK4, PRDM15, SLC25A15, NRDE2, ZBTB2, TMEM141, ZNF740, TSPYL1, HELQ, MRPL49, LOC646471, PSMB7, NIT2, C21orf58, NPL, ZNF746, TMEM170A, RNF7, ATP1A1, SCPEP1, SETD5, FCSK, TEAD1, USP28,
AP1AR, SRSF9, GARRE1, NUFIP2, PAK2, RAP1GAP, B2M, AP2A1, RNGTT, LINC00525, CPNE2, LHX3, WDR36, CFAP206, SYMPK, CDC50B, TAF1A, ERI1, COL18A1, MREG, ERGIC3, MIR4322, H3-3B, CAMTA2, CMTM4,
ATL1, DUSP11, ZMPSTE24, TRMO, EXOSC5, RAB39A, TIMM17B, RRBP1, MAP1LC3B2, CLUH, PDIA2, FARSB, FOXL2, SIL1, RPL18A, ITGA3, GREB1, C8G, GCSH, ABHD18, MT2A, MRPS31, INPP5J, DESI2, POLR3B,
BLCAP, LOC441666, GRWD1, FYTTD1, USP39, HEATR1, AUP1, NFE2L2, CRKL, B3GAT3, SLC9A2, REEP4, FCGR2A, METTL13, SIRT2, BAZ1B, STING1, MIR124-3, SARS2, RPS9, REEP3, SLC1A3, CDC42BPB, SRRD, CXCL3,
NHLRC4, GCFC2, HEATR5A, C4orf46, AUNIP, FBXO40, SIRAL1, SMARCD2, FBXO31, AGL, CDC42, DFFB, RPS25, PPAT, PSMB10, KIF1B, CNTD1, CLIP1, GATC, ZNF138, PWWP2B, PDCL, NCOR2, JUN, TRIM35,
SNX10, IGF1R, GIPR, GPKOW, SAMD10, STX17, EIF2AK3, KDM2B, STAG3, RNF216, CDPF1, INSM2, ARL11, UGGT1, MIR3153, AIMP1, LRP8, CD68, AMOTL1, WSB1, LRP12, PIGC, SOD1, HNRNPA1L2, ZNF280B,
ATP23, UHRF2, WASHC5, SWI5, VRK3, CASP7, OR51B5, ANKRD11, GPR3, FOXD2, KRT19, FAM241B, BAIAP2L1, TRAPPC6A, SLC6A6, EIF1, PCGF6, FCHSD2, MGP, FANCF, ZBTB35, NFKBIL1, MOK, NAB2, PPP1R13B,
NRAD1, HMGN3, TMEM53, CDKN1B, NDUFV3, CSNK2A1, SLC66A1, ITPRIP, AHNAK, TMBIM6, GFUS, CACNB3, CLIC3, MFN1, HLA-DRB6, ZHX1, NOXA1, ATG13, RDX, CHD9, MIR191, TRMT1L, GPSM1, SLX1A-SULT1A3, H2BC1,
IL6ST, DNM1P41, CDKAL1, LTAP1, MYLIP, CCDC6, ANTXR2, RITA1, COMMD5, TTC23L, REXO1, DNAJC4, SHCBP1L, MAPK1, RIOX1, METTL5, STRA13, SH3GLB2, CPQ, MTREX, AXL, CDKL3, GNPAT, KLHDC10, SPMIP3,
PUM1, H4C5, ETFA, ACBD4, CTBP2, ARHGAP1, MYPOP, RALB, AURKB, PON2, POGLUT3, WDR89, CLK4, FAM138D, BRD9, LRRC47, SYNM, PLA2G4B, CYSRT1, LOC100506548, DERL1, LEMD3, ZHX1-C8orf76, CALR3, RABGGTB,
HEMK1, SLC25A13, TRIM8, ATG2B, RNASEH2A, PSEN1, PGK1, TBC1D22B, LGR6, TNRC18, SKIL, HSPB2, SSR4P1, ZNF596, SLC38A2, BRD10, ELOVL5, MFSD11, ERN1, RPL36, AMPD2, KIFC2, ATF6B, KRIT1, MRPL15,
SNORD18A, FXYD7, CD164, NLK, ZFP64, PTPN9, ELMO3, SNTA1, AKAP8L, UBA1, SNORD22, NOMO2, PPP1R37, GLE1, ZNF792, FBXO43, RNF180, FAF2, SLX1B, ELOVL1, NQO1, CCDC38, TBC1D30, TESMIN, ZBED6,
MBD2, SNORD31, TADA2A, YIPF2, DNPEP, HDAC6, KCNK6, RINT1, CDC42EP4, IER3, ANKRD22, PLRG1, CHMP3, LRFN4, PABPC1, MAPK11, NEIL2, DTWD1, ZNF621, MIEF1, CEBPZ, MIR1224, FBXO42, CEP350, MRPL30,
TMEM87B, SMAD2, MYNN, DISP3, HDAC3, ASIC4, ANKRD9, H2AX, MIR9-1, SGMS2, LRRC71, DDX23, MRTFA, SOS1, TMT1A, RRS1, CTDP1, MIR3677, MIR1306, PRAME, GAREM2, UBE3B, NDUFB9, GJC2, RPLP2,
SYNJ1, TYROBP, PPARD, RHOA, PSMA2, ZNF767P, USP6NL, CEACAM22P, DMRTC2, CALM3, MRPL23-AS1, ELAVL3, LCN2, PNMT, EIF4G2, MS4A12, SEC23B, RND3, F13A1, INSIG1, HUWE1, PHLDA3, DAGLB, CSTF3, KLHL18,
NPC1, SMIM3, SNAR-A4, TWF2, IER2, MIR4792, MISP, MPND, ALAS1, ZNG1E, AGPAT3, SNORD15A, NRDC, ADPRM, PKP4, ANKS3, PPP1R35, PGAP3, LOC90246, FLOT2, BTG2, EDEM1, CCNB1, RIOK1, LGALS8-AS1,
HYAL1, RHOU, RNF115, ACP3, RPL22, FAM3C, SCAF11, CCDC61, GALNT11, PTOV1, CTNNBIP1, ADARB1, SALL4, DEPDC1, DENND3, SNHG3, LSM12, RABAC1, KATNA1, TMEM106B, PRKCSH, CCDC88C, TMEM52, TMEM86A, FOXN1,
WIPI2, MRPS18A, ZBED1, PPID, ARAP1, FAM204A, PWP1, ISOC1, CDT1, WDR59, PDSS2, SNRNP200, GAB3, DKFZP434A062, POLE4, VPS72, ZFP14, SEMA4B, ACTN3, RFK, NECAP2, SNORA74B, FBLN1, KAT2B, TFB1M,
RAP1GDS1, MIR1181, OSBPL7, XPO5, UBE2L6, YOD1, LOC155060, GIP, ZNF24, ZFAND1, SENP7, LINC01547, CEP44, NEURL2, RELB, RHOBTB3, NSMCE1, GSAP, RPL41, NR2C2, FOXRED1, ADTRP, SLC35A2, C1orf50, SEMA3G,
CLEC4C, MIR4646, SNORD48, SORT1, NUP205, MAPK6, GBP4, PRKAA1, ACSS2, GTPBP2, NCKIPSD, LRRC57, SNORD4B, LCA5, TMEM187, PYGM, EXTL3, ZBTB11, SUCLA2, FAM120A, BTBD10, SNRPD2, ZNF480, INCENP, ERI2,
TOMM6, SPIN1, GLTPD2, C1orf174, TCAP, WDR41, NR1H2, ATP2A3, PBRM1, OR51T1, SNORD28, CARMIL1, GATAD2B, SPTSSA, ACYP2, UBE2N, WASF2, TSLIG3C, RBM6, THEM6, MED22, UNKL, LAP3, TPD52, EEF2KMT,
PTPN23, EXOSC9, HOXA5, LINC00511, RNFT1, TMED5, CYB5A, MEGF8, PET117, DACT3, TRAF3IP2-AS1, SFN, ATF2, ATG9A, PDSS1, RAB4B, NCBP2, FKBP5, IL17RB, INO80, SLC25A25, SMIM9, STRIP1, SELENOI, UNG,
LMCD1, EXPH5, CELSR2, C1QL4, C1orf159, CSF3, MIR182, PAPLN, CBX3P2, SNAR-A7, FBXO27, LOC100128398, VPS37B, EEF2, BEND3, C9orf152, PRIMPOL, SLC8A2, TIMM10B, RNF217, SPATS1, PRP4K, ZNF565, PCIF1, NT5C3A,
HCN2, MPLKIP, FZD4, MAN1B1, TRIP11, KCTD20, USP42, TSNAX-DISC1, LDB3, BFAR, CCDC86, PTCD1, SCARNA2, DAGLA, CLDND2, SBK3, KLF11, TGS1, LRRN2, MYO7A, GTF2IRD2B, MIR1205, ECE2, PTDSS2, MCMBP,
EFCAB13, BRMS1, GABARAP, MIR4311, ZNF396, GGA3, KLF12, FAM91A1, PHB1, KLHL36, TMEM179B, DNAJC11, HBQ1, MROH7-TTC4, C12orf57, MSTO2P, MTERF2, SYTL2, AMIGO1, AMACR, ATP8B1, MESP2, AGR3, CDH24, CUX1,
FAM86FP, HMBOX1, SPEF1, EIF4G1, DYNLT4, LRRC8C-DT, TTBK2, FPR3, TFAP2A, SLC35B3, RPS28, HINT3, CPT1A, PSMD9, UBE2U, GATD3, DDX19A, HYAL3, TREML2, RGPD5, STAG2, SRCAP, PCSK4, MIR4429, DEF8,
ANAPC1, LGALS12, MYH7B, RNF169, EVPLL, TP53INP2, ARMC2, NBPF1, SLC25A20, MPZL1, BSN-DT, OGA, ZNF141, PPP6R2, ZDHHC17, EVI2B, CDC25C, PUSL1, ACAP2, TEN1, MXD4, NUDT2, RBM14, PHLPP1, ARK2N,
KICS2, TEPSIN, NHSL1, ZG16, ZNRD2, KIF15, ILDR2, STX10, WHRN, ASF1A, DCPH1, SWSAP1, ZSCAN9, GNG3, ZNF680, LOC100288069, LMBR1, CHCHD7, LDHA, DMXL2, SNHG12, FAM138B, REX1BD, ARHGAP18, RFC5,
HHEX, CCZ1, OS9, H3C14, SYNE4, SLC25A19, HNRNPF, NTMT1, USP5, POLR3D, ANAPC11, SLC25A4, CHURC1-FNTB, PAXX, SNORD52, CMBL, MIR3935, OSBPL6, PIGA, GPR35, MIR3912, PTGES2, PPM1D, DKK1, PLA2G4F,
SDC2, NCCRP1, LARS1, ARF6, CATSPERZ, SIN3A, TTLL11, TBC1D10B, DRAM2, DCAF10, PFKFB2, NADK, KIAA1191, REEP6, PDLIM4, LOC439994, MARK3, DELE1, SNORA13, SRSF6, ZBTB40, SPRYD3, BLM, RNF5P1, SHF,
AFF4, MED15, MTMR9, GSTP1, MOB2, INSIG2, AFMID, SYTL1, NXT1, SLC19A1, CCT8, RSAD1, DMAC2L, OSCAR, LOC100289361, MB, PLAAT3, SMURF1, DNAJC18, POLR2K, MIR3613, AURKAIP1, LRRC42, EGR3, CNDP2,
WNT3, LOC100507217, INPP5B, TOPBP1, ARFRP1, RAVER1, RBIS, CLASP1, ETV2, FXR1, WDR62, NUDCD3, CHKB-CPT1B, CROCCP3, UPK1A, SENP6, CEP135, PTGR1, TBCE, MYB, HPCAL1, PPIB, ETV3, LAPTM4B, AXDND1,
ZNF766, FBXO15, IL17D, MAN2A2, LINC00273, MAGEA12, MIR451B, SPTBN4, BRD3OS, APOC4, ALDH7A1, CNPY3, FBXL15, CXCL2, CCNYL1, BRMS1L, KLHL42, COL20A1, ZNF664, ZNF664-FAM101A, MCM3, VPS50, METTL6, HIGD2A, LOC200772, CSTB,
BRI3BP, DDX17, C8orf44-SGK3, CPSF2, DDX46, NDUFAF7, SLC43A1, GRINA, GALC, MMUT, RNF223, CSRNP1, GOT2, NOCT, SETMAR, CALM1, MRPL2, SCN9A, CARD19, MALAT1, MIR3928, WASHC2A, CLPS, PHF1, RBBP8NL,
CCDC146, CREB3L1, RAB4B-EGLN2, FAHD2B, HSPB1, EXOC3, MIR550A1, IL17C, UCK2, FNTA, MAP1B, SLC25A3, PRKCD, ACACA, PLIN2, PLEKHA8, SERF2-C15ORF63, GCN1, TRMT61A, C19orf12, CFL1P1, PRKAG1, GUF1, LOC154761, GCH1,
GUCA2A, MIR195, SP2, ST6GALNAC6, SYS1-DBNDD2, MBOAT1, PLEC, XTBD1, TDG, PPP6C, FIP1L1, EZH1, CPSF7, PRORSD1P, HIPK2, IL17RC, SNRPA, VASP, METAP2, SPG11, KMT2C, BORCS7, H2AC14, USP47, BMS1P4,
CNST, TYW2, RNU12, VTRNA2-1, ANKRD18A, ZFTRAF1, PHF11, C5orf34, CDK11A, PROCA1, PTS, USP30, ASCC2, TELO2, QRICH1, MRPL4, DALRD3, ESPL1, YY1, AJUBA, POLG2, B4GALNT1, RPL37, TOR1AIP2, TNFSF12-TNFSF13,
CDC6, CXCL9, COPA, HEY2, WT1-AS, FAM86DP, TRIB2, LPP, PLEKHB2, MIR22, TMEM135, WASHC2C, TTLL7, ANKRD39, MLF2, PLA2G15, ANKRD20A2P, SRD5A3, CELA3B, WDR38, OSTM1, LOC153684, ELAC2, SMG8, BUD31,
SS18, RPL4, CRYZ, PPP1R21, DUSP12, CNEP1R1, SNHG20, ZDHHC9, MIR210HG, ASPSCR1, EBNA1BP2, HSD17B1, EMP3, CEP89, MECR, TBL1X, RHOF, C6orf120, HBP1, CNN1, TRIM46, SFXN2, UBL7, SOWAHB, TMEM17,
PDLIM2, TCP11L1, ANKRD2, TMC8, AKT1S1, BAK1, DOCK8, BDNF-AS, ABCD1, INPP5A, THBS3, CDC26, C22orf23, ERRFI1, CACNG7, METAP1D, RNF2, FEM1A, MED13L, HPCA, FAM117A, MIR4441, CLDN22, USP36, RAB18,
GID8, SLC35A4, ZEB2-AS1, EPS8, OR4F21, PHF2, KDM3A, UQCC6, KLF9, TUBB4B, NADSYN1, VOPP1, DNAAF1, SMCR8, RPL10A, TGFA, TMEM256-PLSCR3, CYP26A1, NNMT, CDC42EP1, SNORD77, RBMX, KIF4A, BCOR, CD82,
DDX21, FPGT, CFAP97, MAPK7, EPOR, KARS1, CCDC186, ACOT7, UBE2R2, SNORD49A, RNF146, CLPSL2, GREB1L, JMJD8, VPS35L, LOC145783, DNAJB14, TCF12, TGFB1, MYO1C, UBE2S, PSKH1, LOC100506801, PRLR, NUP54,
FBXL19, EEF1E1, SLC39A11, LOC728819, LINC00475, LAGE3, SERHL2, LNPK, NIPBL, LOC645513, LRTM2, PROSER1, SMC4, SCFD2, ACY1, ESRRA, KNSTRN, CYTH2, EIF4EBP2, EXD1, CTCF, LOC100289561, JOSD2, GORASP1, FAM174C,
H2AP, SMAD5-AS1, LDLR, RNFT2, MARS1, CHD7, POLR2L, TBPL1, SMYD5, ARMH3, NAA30, PICALM, NAA15, TNFSF12, STK16, RNF157, CFAP91, POLB, ZNF79, DBI, PDZK1, C5AR2, ZNF146, BOLA3, ZNF669,
SNORA71D, STK25, CFDP1, ZC3H4, ZNF384, PLK3, RPS10-NUDT3, GP5, PLOD3, ZBTB49, MRPS21, RUNX3, CCDC177, PSMD12, FBXL17, DPH5, NEUROG3, ATAD2B, EEIG1, POLK, SPTY2D1, C2orf69, STX6, AP2M1, DNAJC25-GNG10,
FUT1, TTC7A, HSPA1L, GDAP1, SMPD2, RBM12, SND1, ATRAID, RPN2, KNTC1, FLNC, ALKBH1, CD46, AUH, PARD6B, ASB3, MIR18A, BECN1, FBXO28, STAM, PEDS1-UBE2V1, ELF3, GTF2H3, FAM193B, ZNF174,
ZBTB17, ZYG11B, MIR3180-1, DVL1, PGBD4, H1-10-AS1, MIR618, COPE, ZNF44, YWHAH, TMEM91, URM1, POLR3F, RNF26, RNF123, NUDT22, RIMBP3B, MOV10, COX19, CHMP6, ACADM, STT3A, PRAP1, HOXB9, EFCAB7,
CUEDC2, ATAD1, RBAK, TRMT61B, ATG4A, LYAR, NME2, INTS6L, HIPK1, NEFH, DNAJC14, BACC1, DKFZP434J0226, CENPO, CARM1, PINK1, ABCD4, FXYD5, MIR3688-2, ZNF143, UACA, MIR1287, DNAAF2, TMEM216, EPM2A,
ZNF768, TRMT2B, MINDY4, TP53TG3, TBC1D12, SNAP25, BRK1, DNAAF10, KRT13, TSC22D2, NMD3, FAM149B1, ANKRD24, JADE2, EDRF1, MRPS16, VAMP3, TUBB3, ATAD5, GRB10, NUDT4, DUSP28, FAM3A, LEKR1, NSUN2,
ANKRD33B, GDPD3, MARCHF10, BCAR1, HOXC10, ABCC5, TMEM9B, SLC35D1, LOC100286922, ZNF92, NDUFAF1, TP53I11, ATP1B1, KCTD6, UQCC3, ZSCAN21, RRAGC, QSER1, ACAP3, MTX1, SAMHD1, XYLT2, ACTMAP, OSR2, EID1,
TIGD2, DLG1, CCN1, FAM47E-STBD1, MIRLET7I, NPFF, NKAPD1, DDX59, CASC3, SNX33, EPSTI1, TMEM62, PLIN1, ARMC6, CDC42SE1, NBR2, DPM1, POLR3GL, WDR44, RABL3, SLC12A2, TMEM237, ITPR1, TMEM181, MGA,
PCBD2, ZMAT1, HOXC4, SDHAF3, NCAPD2, VPS13A, CD276, ACAD8, NECTIN4, TBC1D31, FURIN, PABPC4L, USB1, NUDT15, ANKRD12, VWA3B, NRXN2, B4GALT2, MOCS2, B4GALNT2, PPP2R5D, RPL23AP7, C11ORF48, TESC, NEURL1B,
GARIN2, POLH, SMAD5, RPS23, SCAMP1, TBC1D2, CLBA1, RRAD, TIGD3, ANO8, CHURC1, JAK2, MIR4252, ABHD2, STK17B, TTF2, ACSS1, C7orf25, HACE1, CDA, STRADB, TNFRSF1B, DCAF12, TMPRSS13, IPO9,
PIK3R4, CRTC2, ANPEP, TMEM167B, TMEM120A, RASSF7, MDN1, MADD, MIR4309, UHRF1, RUFY1, TRIM13, MAPK13, C11orf58, NANOS2, ZNF260, DGUOK, ADAMTS14, ABT1, BORCS8-MEF2B, MCOLN1, LSM7, MIR589, ARL8B, ZBTB4,
RO60, UBAC2, PURG, NRIP3, C19orf81, MNX1, LSMEM1, MIR144, CACFD1, SDHAP3, TPPP3, PRMT2, RTL8A, MYCL, ZNF524, CAV2, DNAJC8, ETV5, TPK1, MPC2, ABCC10, PPHLN1, TMUB1, GTF2H2C_2, SEC24A,
MSH6, CLDN12, WDR55, H4C14, WASHC4, TXNIP, IPO13, DCTN5, DDX1, SNHG8, GBA2, PAXBP1, IQCE, COL6A5, POLR1B, ZNF646, PITPNC1, PTEN, PMF1, EMG1, CDCA8, POLR2D, PRR11, BAG1, MIR623,
ADISSP, CCDC40, LDAH, SLC25A5, PSMD3, SLC25A32, DRC10, SUZ12, IPO11, POFUT1, SCGB2B3P, TRAPPC14, IDH3G, DCAF4, TPX2, TCHHL1, CCN2, STOML2, RNU4ATAC, SETD2, SNORD38A, FAM217B, UBQLN4, FGFRL1, FBXO34,
ZNF816, REV3L, FZR1, PUS7L, DPM2, MIR3666, AFDN, GPN3, STAG3L3, CIP2A, RILPL1, YIPF3, TMOD1, PRCD, TRAF3IP2, H3C4, PUS1, SLC7A11, CYB5R1, RNF103-CHMP3, ING5, SSR3, DDB2, DPAGT1, UTP14A,
CFAP276, TLN2, CEP76, MIR4437, FAM168A, RAB36, TMEM150A, AHCYL2, NNT, MUL1, STRADA, ZNF16, G3BP1, KISS1R, APOBEC3G, SRFBP1, COL7A1, LOC643201, CYP3A43, TMEM129, EXOC2, SLF1, EIF3J, MIR1226, TMEM273,
SOS2, REPS1, VWA2, ITGA2B, NAE1, CCDC87, RPS13, SLC52A2, CSTF1, MOGS, MPP1, SEZ6L2, DUSP13B, SYNCRIP, CTSD, ZNF296, SMIM10, HMMR, ITGB5, USP53, IBA57, TCOF1, HOXC13, PRR14L, PRKAR2A,
EFNA1, CA11, TNFRSF19, ADGRG5, CCNL1, SPAG7, LEFTY1, UTP14C, GAS5, SMARCAD1, ATG2A, DBT, ZNF552, TMEM183BP, EMC6, CDK13, CCDC28A, HSD11B1L, DCXR, PPA2, LINC00052, COA1, FRAT2, EPS8L2, ARL6IP6,
LDLRAP1, FOXN4, CMTR2, DNAJC25, TMED2, TP53, TCAIM, ZNF394, GSTA4, C19orf44, ZNF675, EEF1A2, IGSF9, WDR83OS, ZNF408, MIR7-3HG, AP1S1, HUS1, RGS2, PSCA, HIVEP2, ATF6, SVIL, ANXA3, CAPN5,
RANBP17, NUP214, TRAPPC1, QTMAN, WDR43, UTP3, HBS1L, PRKRA, NFATC2IP, TOR1AIP1, THAP12, TIGD1, ACO2, SLC25A39, TMEM41B, UBE2Q2P1, YAP1, ALKBH2, SPAST, ROPN1L, ARIH2OS, PARG, IRX2, GNPDA1, MIR4276,
EEF1D, DCAF7, FAM86C1P, GHDC, GTF2F1, SNRNP25, IRGQ, TST, MIR639, MXD1, LTBP1, CHEK1, HPD, SLX1A, MYBL2, LRRC20, RPL13AP5, CCDC136, RALGAPB, FNBP1L, NELFB, PSMD4, ARL2, SHPRH, SDCBP,
KIF1C, ADGRF4, GMNN, AMZ1, ZFYVE21, DNAJC27-AS1, CCAR2, ZNF32, MTCH1, SNORD61, TAF2, XYLB, FAM110C, OTOR, LCORL, CENPN, TMEM50A, NDUFS5, RPL28, CSDE1, SAR1B, MIR27A, CDON, PPA1, HERPUD1,
PTK2B, RNF145, ETF1, PRDX1, LDLRAD1, PXMP2, PSMD2, KCTD18, MIR4734, LRP6, FZD1, RPL39, KDM4C, CFAP221, SYT3, ZNF251, CLOCK, CLCF1, HSD3B1, KDM7A, S100Z, DIABLO, TMEM205, PPIF, LOC100379224,
P4HA1, RIPOR3, CIRBP, AP5Z1, SFR1, MIR663A, UBE2Q2, AAR2, LRRC49, KDELR2, AGER, TXN2, ANKZF1, YY1AP1, DRC8, COG2, LOC286190, MFSD6, MGAT1, CASP3, ZDHHC20, CRISP3, ZCCHC17, CUL1, LINC00240,
CLCN6, MED18, AP1G1, ACKR1, TMEM208, SEMA3C, PSMA3, CFL1, DEK, PRXL2A, AFTPH, SLC38A12, SMIM11, FCN3, SYNJ2, GMPS, RPL12, RAC2, PSMD7, ZFAND2A, RHCE, GALNT5, BMPR2, ODAD1, DVL2,
DDX10, SPATA2, DNAL1, KLRC3, RAB1A, INTS14, BNC1, RTN4RL1, FLJ42393, CFAP298, PCSK7, AP4B1, GNB1, GIT1, SCML1, CCDC92, CMSS1, GLTP, SNORD101, LOC286059, CFAP184, TMEM192, H3C15, MEAF6, GDF1,
LRRC40, GPD1L, PMAIP1, ABI1, TMEM198, NRBP1, MRNIP, ACTR3C, AHI1, C11orf65, MDK, PRMT9, POLR1H, ZDHHC14, NOP14, UBIAD1, MRPL24, LRRN4, TXNDC12, SAMD11, GTF2H2, PRKCE, TTC39B, LOC100130880, GNAZ,
CCDC85B, P4HA2, SAAL1, SGTA, AGXT, CEP152, SGPL1, EEF1AKMT2, PADI4, LOX, CHD1L, FAM138C, GRPEL1, LOC100507501, SUN2, FAM76B, CHAF1B, CZIB, NDUFB3, DNAJC19, CACYBP, ZNF331, FHIP2B, SNORD2, PPM1K,
PLEKHA4, FAM219B, ZNF335, STAU1, TMEM11, SPATA24, PFN1, FMO9P, SNU13, MCTS1, SNORD93, MRPL10, DXO, TAX1BP1, DES, CEP290, TMEM214, CCDC66, ITFG2, COXFA4L2, CAMSAP1, EDN3, ABHD14A-ACY1, SETD6, YEATS2,
GSS, BASP1, POLR1A, RABL2B, ITM2A, SLC39A9, ZNF689, KMT2E, MIR203B, CRB2, TFAM, ANXA9, CACNA1F, SCO2, FAM27B, SURF6, NSUN5, TNKS, KLC3, MAPK12, NFKBIE, SLC46A1, NXPH3, POLR2J4, TBC1D15,
LOC100128176, ERF, VAMP8, LOC653653, CCDC47, POLRMT, KLHDC9, DNAJC15, IL21, STARD3NL, MIR4687, ZNF639, PSMC3IP, ANKUB1, BRAF, MRFAP1L1, NOA1, NARS1, CEBPB, PKD1L2, STARD3, DECR1, TMED8, ECHDC3, ZNF142,
BLOC1S3, ASH1L, GPRC5A, PWWP2A, FGGY, INKA2, PEX7, SCLY, AKR1A1, FBXO6, ELP4, CCNE2, MORF4L2, GDF5, CCDC28B, YIPF1, DYNC1I2, FCHO2, INTS9, TTC27, NIPAL3, LOC100128593, JMJD4, MDH2, EFNA4,
MYORG, EMSY, THAP11, SLX9, PPP1R9B, LOC113230, ZFAT, TPBG, KLHL5, TRAPPC8, ZNF165, SMAD7, CARHSP1, PRMT6, FAABTP, GDF2, ZBTB41, SAGE1, MORC3, ENTREP3, SP100, UTP25, RNF121, SUSD3, HLA-E,
SLTM, HAUS7, OSBP, ZNF619, ASF1B, SNORD126, TPRN, NSUN3, C1GALT1, LOC100093631, ESYT3, GRHL1, TRMT2A, NR1D2, BOLA2, PPP2R2A, MAIP1, SCAMP2, TARP, KIF13B, CYP7A1, UQCC2, GOLGA3, GPN2, AOC4P,
CAPN15, SNX24, SETD9, MED24, DNAJB2, ADPGK, RAB3GAP1, APPL1, APH1B, XPNPEP1, H1-10, STRBP, SLC29A4, DGLUCY, SHROOM1, TRIM44, INTS13, MSI2, LPP-AS2, ERMP1, PPIL3, ZNF616, B3GLCT, DDX5, LYZ,
PPP3CB, LRRC32, MAML3, PPL, CABLES1, PHF5A, SDHAP2, TMEM253, ANKIB1, FAM184A, FSAF1, DCAKD, TRAM1, MTMR3, FGF13, ACLY, EFCAB14, SPTSSB, SIRT3, LZIC, H1-9P, RNF125, DDX31, HPN, SRRM3,
SLC44A2, UCHL3, SPN, RSBN1L, ZFYVE19, TMEM256, SNAR-A10, SPC25, TMEM39B, GLYATL1, TES, RCOR2, FZD8, KCNMB1, ZNF662, DNASE1L3, SMG1, METTL21A, C1orf122, CYP4F3, LEMD2, ZNF688, MRGPRD, SRSF10, SERTAD1,
HJV, LBH, CAPS2, FRYL, MED26, PXMP4, SHC1, BICD1, ADAM15, SMARCA4, STON2, ANKHD1-EIF4EBP3, TMEM233, KAT6B, TP53BP1, EIF3D, ECM1, ANGEL2, HR, RPS6KA1, DDIT4, TGFBRAP1, SH2D2A, C1orf35, ZNF200,
GLDN, PRRT1, TUBA4A, PIGF, TPI1, RPS10, JARID2, ZMAT5, MBD3, FAAP100, SEC61B, FKBP2, PTPN1, ATP5MC1, PNRC1, C1QTNF6, CNKSR3, KEL, PLXNA1, DSCAM-AS1, LCN8, ARPC1A, INPP5F, POM121, PCCB,
CDK19, CACNA1G, GPR160, RREB1, DOCK11, ZBTB7A, DHRS12, HOOK1, MED28, ZHX2, SLF2, ZNF189, TMEM191A, ETV4, MIR4736, VPS53, ERCC2, ARPC4-TTLL3, NME3, KLHL15, AGBL5, SELENOM, IER5L, TATDN1, CCNI,
CAB39L, PTCD2, NUMBL, GOSR1, POLD3, TENT2, PIGL, OR4S1, NPPB, C2orf42, C1S, RMC1, AOPEP, CYP2S1, TFR2, LINC00313, TSC22D4
